Disease: cardiofaciocutaneous syndrome
Species: Rattus norvegicus
Database: Rat Genome Database disease ontology annotations
Description: A RASopathy characterized by unusually sparse, brittle, curly hair, macrocephaly, a prominent forehead and bi-temporal narrowing, intellectual disability, failure to thrive, congenital heart defects, short stature and skin abnormalities, and has material basis in mutation in the BRAF, MAP2K1, MAP2kK2 and KRAS genes.
Identifier: DOID:0060233
Synonyms: cardio-facial-cutaneous syndrome; cardio-facio-cutaneous syndrome; CFCS; CFC syndrome
Parent terms: is a monogenic disease; is a RASopathy; is a congenital heart disease; is a ectodermal dysplasia; is a Failure to Thrive; is a Facies
Child terms with annotated genes: cardiofaciocutaneous syndrome 1 (2); cardiofaciocutaneous syndrome 2 (1); cardiofaciocutaneous syndrome 3 (1); cardiofaciocutaneous syndrome 4 (1)
Evidence codes: ISO sequence orthology; ISS sequence or structural similarity

Genes annotated directly (7):
- Ptpn11 (protein tyrosine phosphatase, non-receptor type 11): ISO from CTD PMID:17703371; ISO from ClinVar PMID:25741868
- Braf (B-Raf proto-oncogene, serine/threonine kinase): ISO from ClinVar PMID:11313766; ISO from CTD PMID:16439621; ISO PMID:16474404; 3 more
- Map2k1 (mitogen activated protein kinase kinase 1): ISO from CTD PMID:16439621; ISO from ClinVar PMID:16439621; ISS from MouseDO
- Map2k2 (mitogen activated protein kinase kinase 2): ISO from CTD PMID:16439621; ISO from ClinVar PMID:16439621
- Kras (KRAS proto-oncogene, GTPase): ISO from ClinVar PMID:10590419; ISO PMID:16474404; ISO from CTD PMID:17703371
- Rit1 (Ras-like without CAAX 1): ISO from ClinVar PMID:28492532
- Hras (HRas proto-oncogene, GTPase): ISO from CTD PMID:17703371
